mitogens
Homo sapiens, Harmonizome dataset GeneRIF Biological Term Annotations

Set type: biological term
Association: gene-biological term associations from literature-supported statements describing functions of genes
Measurement: association by literature curation

Genes (14):
BCR, BRD3, BTRC, ELK1, ENG, FBXO25, IGF1, MED23, MMP2, PDCD4, RPS6KB1, SFTPA1, SRC, UHMK1
